Organism: Homo sapiens
Source: Enrichr library BioPlex 2017
Set type: proteins that physically interact with the named protein or belong to its complex
Resource: http://bioplex.hms.harvard.edu/

Genes (12):
- AKAP11 (A-kinase anchoring protein 11)
- CUL3 (cullin 3)
- CUL7 (cullin 7)
- FBXL17 (F-box and leucine rich repeat protein 17)
- KLHL13 (kelch like family member 13)
- KLHL14 (kelch like family member 14)
- KLHL21 (kelch like family member 21)
- KLHL24 (kelch like family member 24)
- KLHL26 (kelch like family member 26)
- KLHL27 (kelch like family member 27)
- NUDCD3 (NudC domain containing 3)
- PRKACB (protein kinase cAMP-activated catalytic subunit beta)

Gene list: KLHL28
